Organism: Homo sapiens
Source: miEAA, miRTarBase mature

microRNAs (6):
- hsa-miR-106b-5p
- hsa-miR-16-5p
- hsa-miR-92a-3p
- hsa-miR-186-5p
- hsa-miR-96-5p
- hsa-miR-18a-5p

microRNA set: PON2
